Organism: Homo sapiens
Source: TargetScan Human 7.2
Method: predicted from conserved seed matches in 3' UTRs; 8mer sites are usually the strongest, then 7mer-m8 and 7mer-A1

Predicted targets whose best site is 7mer-a1 (32):
- ARHGEF39 (Rho guanine nucleotide exchange factor 39)
- ARPP19 (cAMP regulated phosphoprotein 19)
- ATP2B2 (ATPase plasma membrane Ca2+ transporting 2)
- BTBD7 (BTB domain containing 7)
- CAMKK2 (calcium/calmodulin dependent protein kinase kinase 2)
- CAPRIN1 (cell cycle associated protein 1)
- CHD2 (chromodomain helicase DNA binding protein 2)
- CKAP5 (cytoskeleton associated protein 5)
- CTA-299D3.8
- DYRK2 (dual specificity tyrosine phosphorylation regulated kinase 2)
- EHF (ETS homologous factor)
- FRS2 (fibroblast growth factor receptor substrate 2)
- GRK3 (G protein-coupled receptor kinase 3)
- GZF1 (GDNF inducible zinc finger protein 1)
- HS3ST3B1 (heparan sulfate-glucosamine 3-sulfotransferase 3B1)
- KLF13 (KLF transcription factor 13)
- LRP4 (LDL receptor related protein 4)
- LYVE1 (lymphatic vessel endothelial hyaluronan receptor 1)
- MEX3A (mex-3 RNA binding family member A)
- MMP16 (matrix metallopeptidase 16)
- MTX3 (metaxin 3)
- MYO6 (myosin VI)
- PCYOX1 (prenylcysteine oxidase 1)
- PIK3C2B (phosphatidylinositol-4-phosphate 3-kinase catalytic subunit type 2 beta)
- SAR1A (secretion associated Ras related GTPase 1A)
- SEMA4G (semaphorin 4G)
- SLC25A25 (solute carrier family 25 member 25)
- SLC71A1 (solute carrier family 71 member 1)
- SND1 (staphylococcal nuclease and tudor domain containing 1)
- SOCS5 (suppressor of cytokine signaling 5)
- TLR4 (toll like receptor 4)
- TMCC3 (transmembrane and coiled-coil domain family 3)

Predicted targets whose best site is 7mer-m8 (179):
ABI2, ADD3, AFTPH, AGO1, ARFGAP2, ARGLU1, ASAH2, ASAH2B, ATP1B3, BEND3, BTD, BTN2A2, BZW1, C1RL, CAV3, CAVIN1, CBFA2T2, CBL, CBX3, CCAR2, CCDC88A, CCDC9, CELF1, CHCHD4, CHD5,
CHD7, CHRM3, CHST1, CHST11, CIITA, CLSTN1, CMTM4, COPS2, CREB1, CTB-186H2.3, CTDSPL2, CYB561D1, DAAM2, DBNL, DCX, DDX3X, DRGX, ECE1, EGR2, EIF4E3, ELL, ENSG00000258881, EPB41L1, EXTL1, FAM216A,
FARSB, FBXO32, FCHSD2, FTSJ1, GARRE1, GDI2, GHDC, GLG1, GRIK3, HDAC5, HNRNPAB, HRK, HS2ST1, HS3ST2, ICE1, IPO7, IRX6, ISL2, ISLR2, KCMF1, KDM5A, KDM7A, KIAA1549L, KIF18B, KLK12,
KLK15, LCMT2, LEPROTL1, LHFPL4, LMX1B, LZIC, MADD, MAPK10, MAVS, MBD1, MBNL3, MEF2D, METAP1, MGAT1, MGMT, MMAB, MOCS2, NATD1, NEMP1, NFIB, NLK, NPEPPS, NPFFR1, NUDC, OAZ2,
OTUD7A, PAX6, PAXBP1, PCGF5, PDE7A, PDE8B, PERM1, PGM3, PHB2, PLCXD3, PLGRKT, PLPP3, POLR3K, PPARGC1A, PPARGC1B, PPP1R26, PRPF38B, PRR12, PTCHD1, PTGR3, PTPN5, QTMAN, RABEP1, RETREG2, RNF125,
SCN2A, SELENOK, SESTD1, SGSM1, SH3PXD2A, SHROOM4, SLC25A33, SLC25A36, SLC29A1, SLC5A3, SMAD3, SPOCK1, SSH1, SYNRG, SYT2, SYT7, TADA2A, TBL3, TEF, TENM1, TIAL1, TIMP3, TMEM260, TMEM47, TNIK,
TRAF7, TREML2, TRMO, TSPAN3, TUBB1, TUFM, UBAP1, UBE2V2, UBE4A, UBFD1, USP34, USP35, UTP4, VCL, VKORC1L1, VMA21, WNT2B, XKR4, XPO4, XRCC5, ZBTB41, ZC2HC1C, ZNF436-AS1, ZNF592, ZNF827,
ZNRF1, ZRANB1, ZSCAN29, ZSWIM5

Predicted targets whose best site is 8mer (44):
- ENSG00000260272
- EIF5 (eukaryotic translation initiation factor 5)
- CAVIN4 (caveolae associated protein 4)
- FOSL2 (FOS like 2, AP-1 transcription factor subunit)
- BACE2 (beta-secretase 2)
- HOXC11 (homeobox C11)
- ARID2 (AT-rich interaction domain 2)
- SESN3 (sestrin 3)
- PPM1M (protein phosphatase, Mg2+/Mn2+ dependent 1M)
- CRTC3 (CREB regulated transcription coactivator 3)
- SRL (sarcalumenin)
- MARS2 (methionyl-tRNA synthetase 2, mitochondrial)
- NFIX (nuclear factor I X)
- ATP6V0C (ATPase H+ transporting V0 subunit c)
- ERCC6L (ERCC excision repair 6 like DNA helicase)
- EMC7 (ER membrane protein complex subunit 7)
- UPF3B (UPF3B regulator of nonsense mediated mRNA decay)
- USF3 (upstream transcription factor family member 3)
- USP49 (ubiquitin specific peptidase 49)
- TNRC6A (trinucleotide repeat containing adaptor 6A)
- LMOD2 (leiomodin 2)
- MATCAP1 (microtubule associated tyrosine carboxypeptidase 1)
- CACNA1A (calcium voltage-gated channel subunit alpha1 A)
- REPS2 (RALBP1 associated Eps domain containing 2)
- CD84 (CD84 molecule)
- NMNAT2 (nicotinamide nucleotide adenylyltransferase 2)
- HAO1 (hydroxyacid oxidase 1)
- ANKRD17 (ankyrin repeat domain 17)
- AK2 (adenylate kinase 2)
- CA10 (carbonic anhydrase 10 (inactive))
- CREM (cAMP responsive element modulator)
- MAT2A (methionine adenosyltransferase 2A)
- MAP3K1 (mitogen-activated protein kinase kinase kinase 1)
- PDE6C (phosphodiesterase 6C)
- ZBTB10 (zinc finger and BTB domain containing 10)
- ZNF501 (zinc finger protein 501)
- SLC8A1 (solute carrier family 8 member A1)
- MAP3K9 (mitogen-activated protein kinase kinase kinase 9)
- NCKAP1 (NCK associated protein 1)
- OPCML (opioid binding protein/cell adhesion molecule like)
- HNRNPR (heterogeneous nuclear ribonucleoprotein R)
- RBFOX2 (RNA binding fox-1 homolog 2)
- DNAJC18 (DnaJ heat shock protein family (Hsp40) member C18)
- BCL2L11 (BCL2 like 11)

microRNA family: miR-1197
